# chr4 11368752 11375481

Organism: Arabidopsis thaliana
Source: miEAA, miRBase Cluster precursor

microRNAs (3):
- ath-MIR1887
- ath-MIR4239
- ath-MIR867
